microRNA set: Adat3
Species: Mus musculus
Database: miEAA, miRTarBase mature

microRNAs (2):
mmu-miR-7b-5p, mmu-miR-34b-5p
